# 3-hydroxyisobutyryl-CoA hydrolase activity

Organism: Gallus gallus
Source: Gene Ontology annotations
Aspect: molecular function
Evidence codes: IBA biological aspect of ancestor; IEA electronic annotation

Catalysis of the reaction: 3-hydroxy-2-methylpropanoyl-CoA + H2O = CoA + 3-hydroxy-2-methylpropanoate.

Genes annotated directly (1):
- HIBCH (3-hydroxyisobutyryl-CoA hydrolase): enables, IEA; IBA

Identifier: GO:0003860
Parent terms: is a short-chain fatty acyl-CoA hydrolase activity
